Organism: Homo sapiens
Source: Harmonizome dataset GO Cellular Component Annotations 2023
Set type: cellular component
Association: gene-cellular component associations from curated gene annotations
Measurement: association by literature curation

Genes (86):
ABCB6, ABHD6, ANXA2, ANXA6, ANXA8, ATP10B, ATP13A2, ATP13A3, ATP13A4, ATP13A5, BAIAP3, CD63, CDC50A, CDIP1, CHMP1A, CHMP1B, CHMP2A, CHMP2B, CHMP3, CHMP4A, CHMP4C, CHMP5, CHMP6, CHMP7, CYB561A3,
ENTREP1, FIG4, GOSR2, HLA-DMA, HLA-DMB, HLA-DRA, HLA-DRB1, HLA-DRB3, HLA-DRB4, HLA-DRB5, IFITM2, LAMP2, LAMTOR1, LAMTOR2, LAMTOR3, LAMTOR4, LAMTOR5, LAPTM4A, LAPTM4B, LITAF, LOC101929989, MARCHF1, MARCHF8, MR1, MREG,
NSG2, PIKFYVE, PIP4P1, PIP4P2, PLD3, PMEL, RAB27A, RAB27B, RAB7A, RAB7B, RMC1, RNF13, SCARB2, SLC11A1, SLC11A2, SLC29A3, SLC31A2, SLC39A14, SLC9A8, SLC9A9, SNF8, SPAAR, STARD3, STARD3NL, TMEM9,
UBXN6, VAC14, VAMP7, VAMP8, VPS36, VPS39, VPS41, VTI1A, VTI1B, WDR81, WDR91

Set: late endosome membrane
The lipid bilayer surrounding a late endosome. (Gene Ontology, GO_0031902)
Link: http://amigo.geneontology.org/amigo/term/GO:0031902
